# histone phosphorylation (GO:0016572)

Organism: Drosophila melanogaster
Source: FlyEnrichr library GO Biological Process GeneRIF
Set type: genes linked to the term through PubMed papers that mention both

Genes (11):
192347 Cdk7 CycD Dronc HDAC1 HDAC4 His2Av msl-1 Myc Polr2A Sik3
